hemophagocytic lymphohistiocytosis
Xenopus laevis, Alliance of Genome Resources disease annotations

A lymphatic system disease that is characterized by an expansion of the monocyte-macrophage population and intense hemophagocytosis. It can occur de novo, but more often occurs in the setting of another disorder, usually an infection or a malignancy. A clinical picture of fever, hepatosplenomegaly, lymphadenopathy and peripheral pancytopenia. The morphologic hallmark of this syndrome is the phagocytosis of hematopoietic elements by morphologically normal macrophages.

Identifier: DOID:0050120
Synonyms: haemophagocytic syndrome; hemophagocytic lymphohistiocytoses; hemophagocytic syndrome; hemophagocytic syndromes; HPLH; HPS
Parent terms: is a non-Langerhans-cell histiocytosis
Child terms with annotated genes: Griscelli syndrome (6); Familial Hemophagocytic Lymphohistiocytoses (5)
Evidence codes: IEA electronic annotation

Associated genes (4):
- il18.L (interleukin 18 gene 1 L homeolog): marker via orthology, IEA based on IL18 (Hsa)
- il18.S (interleukin 18 gene 1 S homeolog): marker via orthology, IEA based on IL18 (Hsa)
- rc3h1.L (ring finger and CCCH-type domains 1 L homeolog): implicated via orthology, IEA based on RC3H1 (Hsa)
- rc3h1.S (ring finger and CCCH-type domains 1 S homeolog): implicated via orthology, IEA based on RC3H1 (Hsa)

Further genes annotated to more specific terms (11):
mlph.L, mlph.S, myo5a.L, myo5a.S, prf1.L, rab27a.L, rab27a.S, stx11.L, stx11.S, stxbp2.L, unc13d.L
